# developmental and epileptic encephalopathy 103

Organism: Homo sapiens
Source: GenCC gene-disease validity submissions

Genes (1):
- KCNC2 (potassium voltage-gated channel subfamily C member 2): strong (autosomal dominant, Ambry Genetics); strong (autosomal dominant, Labcorp Genetics (formerly Invitae)) PMID:23475819 PMID:28714951; strong (autosomal dominant, PanelApp Australia) PMID:31972370 PMID:32392612

Identifier: MONDO:0030957
